# Mouse Motor Cortex-cluster-vascular Lepotomeningeal Cell 4

Organism: Mus musculus
Source: Enrichr library Azimuth 2023
Set type: marker genes of a cell type
Resource: https://azimuth.hubmapconsortium.org/

Genes (9):
Aifm3, Atp13a5, Bmp6, Bnc2, Cped1, Gm27151, Ppp1r1a, Sh3gl3, Slc7a11
